PMC3959213 F1
Homo sapiens, Enrichr library PFOCR Pathways 2023

Study: PMC3959213
Set type: genes read from a pathway figure of a published paper
Resource: https://pfocr.wikipathways.org/

Genes (10):
TKT ALDOA ENO1B PIGQ GPI ENO1 GAPDH-PS15 G6PDX GAPDH G6PD
